Cell type: Retinal progenitor cells, Eye
Species: Homo sapiens
Database: ScType database
Tissue: Eye

Expressed markers (18):
CALB2 Fgf15 HES1 KIT LGR5 MSI1 NEFH NOTCH1 PAX6 PDGFRA RAX RHO SAG SEBOX SFRP2 SIX3 SIX6 SOX9
